Organism: Mus musculus (genes given as human orthologs)
Source: Harmonizome dataset MPO Gene-Phenotype Associations
Set type: phenotype
Association: gene-phenotype associations from phenotyping studies of knockout mice
Measurement: association by various assays depending on phenotype

Genes (311):
CEP19 TSC1 TMEM68 STARD10 SIRT1 CACNA1G VIPR1 RASD2 NOS3 IDS FOXP2 RORA ZEB1 CPEB3 MPV17 KIF13A ALS2 PRNP HTT SLC6A1 PLP1 XIRP2 SEZ6 NPY2R MAG
ATXN1 CISD2 ADCY5 IDUA ZDHHC13 SSTR2 SLC6A8 PTS ESR2 MKKS CHRNE ERRFI1 COPS4 MAGED1 NPY CPE PROKR2 NR4A2 HRH3 RCAN2 NTF3 SACK1G ATOX1 GDF15 PROX1
PSIP1 INS RELN CHRNA7 FOXB1 PRF1 SELENOM SSTR1 PEX2 GSTM5 DRD1 ENAH NPC1 DBP ASIP DRD2 SLC6A4 HMOX1 FGF21 UGT8 PITX3 NMU COQ9 PSAP WFS1
ATP7A SPR TGM1 VPS13A DPCD NR1D2 SH3GL2 CAMK4 CPAP SLITRK1 LPAR1 AGTR2 SLC18A2 LRP5 BABAM2 CDO1 STAU1 FTO PDE6B A2M CYP11A1 TERC SLC27A4 SOD2 CLPP
PRSS12 GRIN2D ELK3 SERPINA6 MTM1 SAMD4A SELENON CACNB4 GRID2 CYP7A1 ADGRL2 PTPRA RBP4 SGCG GRK5 SLC7A8 ADIPOR1 KCNJ16 ARID4A MCM2 NEGR1 MMUT EHMT1 IL1R1 MMP14
FAAH SRGAP3 MC3R GJC2 LEP QKI SGF29 KIAA1549 PPARGC1B ID4 APP CNR1 PDLIM5 PZP FA2H GBX1 SELE GRIA2 RTN4R GAA ACOT13 CNTNAP1 MAGEL2 GABBR1 SMAP1
OPRM1 VDR DHCR7 CREBBP PDE10A SPARC GCNT2 CHST3 GHSR SNIP1 PACS2 VEGFA RALBP1 AGPAT2 BDNF LYZ ETHE1 DLG4 KRT16 PINK1 TRIB3 KL SELP NBEA PTGER1
CACNA1A NCOA3 MYG1 IGF2BP1 MYSM1 SYNPO IFT20 CAVIN1 PSTPIP2 FECH ZIC1 PREX2 CELSR1 ASCC3 TCF7L2 NEUROG2 CPLX2 HEXB WWTR1 SLC25A38 AAAS GNAS ATG4C KLHDC2 UBE3A
VAT1L ID2 ZIC2 HCN2 FAM20C HIP1 DDIT3 CTNS SV2C NPY1R UBR1 SMPDL3B DRD4 LRRTM1 SELENOP ELMOD1 PMP22 GLB1 TK2 HYDIN ATM DDC LEPR PLCB4 GATM
CD81 LOX ARL6IP5 BAHCC1 CACNA1C PDYN HPRT1 PURA SLC7A10 GPR37 ATXN7 KIF1A BBS1 ANK3 SLC6A2 DRD3 ASPNAT GPRC5B ACTA1 GTF2IRD1 SHANK1 LMNA L1CAM TNFAIP1 SLITRK6
SNAP25 MAPK10 DNAJC5 STEAP4 SCNN1A HCRT GRIN1 RND3 FAM117B KCNB2 EIF2AK3 POMC CERS1 ITGB5 FOXJ1 SLC1A1 VIPR2 LMF1 SLC38A10 EGR2 HIF1AN BCS1L PARK7 TRIP11 CCR10
OGG1 RGS7 RLN3 ITPKB CASP6 TAL2 GRIN3B DOCK3 MECP2 DLX5 CAV1 H6PD ZFHX3 OPA3 ASPA HTRA2 SOCS7 SIGMAR1 GARS1 FOXO6 OTC DECR1 DLL1 GRM1 ADORA2A
TNF MAOA CER1 NDUFS4 PTPN2 APOD SMN1 SHANK3 BSX CDKL5 HTR2C

Set: hypoactivity
general reduced locomotor activity; reduced movement from one place to another or having a decreased state of activity (Mammalian Phenotype Ontology, MP_0001402)
Link: http://www.informatics.jax.org/searches/Phat.cgi?id=MP:0001402
